Organism: Sus scrofa
Source: Gene Ontology annotations
Aspect: molecular function
Evidence codes: IBA biological aspect of ancestor; IEA electronic annotation

Genes annotated directly (2):
- SHMT2: enables, IEA; IBA
- SHMT1: enables, IEA; IBA

GO term: glycine hydroxymethyltransferase activity
Catalysis of the reaction: (6R)-5,10-methylene-5,6,7,8-tetrahydrofolate + glycine + H2O = (6S)-5,6,7,8-tetrahydrofolate + L-serine.
Identifier: GO:0004372
Parent terms: is a hydroxymethyl-, formyl- and related transferase activity
